Gene list: Pelvic Organ Prolapse
Species: Homo sapiens
Database: Harmonizome dataset HuGE Navigator Gene-Phenotype Associations
Description: Abnormal descent of a pelvic organ resulting in the protrusion of the organ beyond its normal anatomical confines. (Experimental Factor Ontology, EFO_0004710)
Set type: phenotype
Association: gene-phenotype associations by automated GWAS curation
Measurement: genetic association by text-mining

Genes (12):
- COL18A1 (collagen type XVIII alpha 1 chain)
- COL1A1 (collagen type I alpha 1 chain)
- COL3A1 (collagen type III alpha 1 chain)
- GSTM1 (glutathione S-transferase mu 1)
- GSTP1 (glutathione S-transferase pi 1)
- GSTT1 (glutathione S-transferase theta 1)
- LAMC1 (laminin subunit gamma 1)
- MMP1 (matrix metallopeptidase 1)
- MMP3 (matrix metallopeptidase 3)
- MMP9 (matrix metallopeptidase 9)
- PARP1 (poly(ADP-ribose) polymerase 1)
- ZFAT (zinc finger and AT-hook domain containing)
